aortic valve insufficiency
Homo sapiens, Alliance of Genome Resources disease annotations

An aortic valve disease that is characterized by leaking of the aortic valve of the heart causes blood to flow in the reverse direction during ventricular diastole, from the aorta into the left ventricle.

Identifier: DOID:57
Synonyms: aortic incompetence; aortic insufficiency; Aortic Regurgitation; Aortic Valve Incompetence; aortic valve regurgitation; Corrigan's disease
Parent terms: is a aortic valve disease
Evidence codes: IAGP association of genotype and phenotype; IEA electronic annotation

Associated genes (2):
- CCN2 (cellular communication network factor 2): marker via orthology, IEA based on Ccn2 (Rno)
- MBL2 (mannose binding lectin 2): implicated, IAGP PMID:18400978
